Organism: Homo sapiens
Source: ChEA3 tissue library, upper GI
Content: genes co-expressed with the factor in samples of this tissue

Co-expressed genes (300):
CHEK1 P4HA3 FOS HSPA1A RP11-654E17.2 MTATP6P27 RPL31P1 APOOP5 RPSAP74 FAM86LP TRIM60P14 NEK9 FTH1P1 KRR1P1 BRINP2 DAOA CTD-2235C13.1 AP002381.2 SELENOV IER2 RP11-481K9.4 RPS26P54 NDUFA3P3 HSP90AA1 NKD2
ITPRID1 WTAPP1 RPL23AP97 RP11-452K12.6 CBX1P2 MED31 APOBEC2 CNGA3 RP11-567M21.3 AC069154.4 SKA1 CCDC28A-AS1 FRZB PPP1R15A ZNF420 DNAJA1 RP11-170N16.2 HSPA1B RHEBP2 ISLR AMD1P4 RPL29P14 GLRA1 CCN2 CTB-1048E9.7
CAPN6 IL1RAPL2 HSPE1 GUCA1A DUSP1 RPL10AP5 RGS2 MPPED1 RPS26P11 METTL15P1 FOSB AC093716.1 TNFAIP6 SPATA7 ZNF887P ARSK ZNF860 IRF1 SPC24 HMGB1P1 METTL15 POMC PPIAL4E H4C3 RPS24P16
HERPUD1 IER5 NKRF RP11-301G23.1 EGR1 PMS2P2 CCDC18 RPL36P4 SHOX2 AC105402.3 TSPAN12 RIPPLY3 DHFR ZFP69B ID2 NR1H3 KLF4 RP11-480N24.4 RP11-597G23.1 GMNN INTS6 RNASEL RP11-190C22.1 KCNA1 AC005363.9
RP3-454G6.2 CTSC CALN1 MED17 OVOS2P RPL7AP60 FHL5 MPIG6B RFXAP SELENOK KNTC1 RPL10L ZNF229 RPS27 RPL35AP26 C11orf96 RPS9 APOF RPS26P15 RBBP6 TRPM3 HSPA6 GDPD1 AC013470.8 CTD-2270N23.1
KLF2 FUT2BP WASF4P IL17RD FAHD1 SPAG11B PA2G4P2 SERTAD1 B3GALNT1P1 CLMN RPL29P33 NFYAP1 TSPYL2 SLC25A18 UBE2E3 ZNF214 SRSF3 LCMT1 CENPU FAM133B POLA2 EZH2 CD248 PNLIPP1 TPM4P1
TMEM243 COX6B2 DIAPH3 RPS12 USP37 IGSF1 PTP4A2P2 CRYAB MZB1 FIRRM DNAJC9 DNAJB4 AC009091.1 ISL1 GADD45B AP000797.1 RPS2P52 KCNAB3 CROCCP5 RGPD5 DXO ANAPC10P1 RPL35P9 CTC-209L16.1 VN1R85P
RP11-235E17.5 EIF4A2P2 POLR1F GCNT1P1 ACVRL1 INTS10 CARD9 ZIM2 PCDHA9 MCOLN2 DOCK8-AS1 RP11-631M6.2 PRR27 PSMB1 NR4A2 DPPA3 DNAJB1 CCDC62 TENT5A C8orf48 NAGPA SIGLEC15 ASF1B PRSS35 NPC1L1
RPL5P2 RP3-419C19.2 AC015922.5 PCLAF MTCO2P20 RP11-263K19.8 EIF3KP2 RP11-685B14.3 RP11-524C21.1 RP1-22N22.1 CFHR3 RP11-389O22.5 RPS29 NT5C3AP1 AL590762.7 RP11-45P15.2 RP11-24H1.1 MYDGF MEX3B PLEKHA5 TMEM219 ABCC11 RPS3AP23 ABCG5 RNF144A
COLGALT2 RPL21P3 RPL30P3 RPL17P3 AC011742.5 CALU PTN MVB12A CCDC59 CBX4 HEPACAM2 Z83313.1 AC005251.3 SLC4A5 SNRPD2P1 USP9YP12 IRF2 LAG3 IFT20 ACSS3 TYMS TRA2B CEBPB CNST REXO4
AC007347.1 C5orf34 HNRNPDL RPL39 RP11-169L17.3 PIP4P2 ZNF708 RRN3P1 FAM133CP RP11-422P24.9 PDE6B MRPL18 F10 HACL1 RP11-466F5.9 PPIAP13 RP11-452N17.1 ARHGAP15 RP11-38C17.1 ATF3 NFAM1 AC073900.4 RP11-757C15.4 SS18L2 LRCH1
POMT2 CAMKMT TMEM204 RPS3AP26 RADIL GPX8 POU3F2 PMF1 AKR7L NOL8 DNAJC14 NAA38 EFEMP2 IMPG2 FKBP2 GOLGA6L22 C18orf63 CYP27C1 SKIC8 ZNF787 PIBF1 NTAQ1 RP11-508N12.3 FBXO5 RP1-95L4.3

Transcription factor: SNAI1 (snail family transcriptional repressor 1)
